Structure: cortical early distal tubule
Species: Mus musculus
Database: Alliance of Genome Resources curated wild-type expression
Identifier: EMAPA:28007
Parent terms: part of cortical renal tubule; part of renal distal tubule
Child terms with annotated genes: early distal tubule of capillary loop nephron (38); early distal tubule of maturing nephron (64)
Aspect: anatomical structure

Genes expressed here (106):
- Ccnd1 (cyclin D1): (TS23, RNA in situ)
- Myc (Myc proto-oncogene, bHLH transcription factor): (TS23, RNA in situ)
- Me3 (malic enzyme 3, NADP(+)-dependent, mitochondrial): (TS23, RNA in situ)
- Prodh2 (proline dehydrogenase (oxidase) 2): (TS23, RNA in situ)
- Gk (glycerol kinase): (TS23, RNA in situ) PMID:21386911; (TS23, RNA in situ)
- Ltbp1 (latent transforming growth factor beta binding protein 1): (TS23, RNA in situ)
- Bax (BCL2-associated X protein): (TS24, immunohistochemistry) PMID:22389723
- Cldn8 (claudin 8): (TS23, RNA in situ)
- Pax8 (paired box 8): (TS23, RNA in situ)
- Slc60a2a (solute carrier family 60 member 2A): (TS23, RNA in situ)
- Tfap2b (transcription factor AP-2 beta): (TS23, RNA in situ)
- Mep1b (meprin 1 beta): (TS24, RNA in situ) PMID:11267665
- Sigirr (single immunoglobulin and toll-interleukin 1 receptor (TIR) domain): (TS23, RNA in situ); (TS23, RNA in situ) PMID:21386911
- Hnf4a (hepatic nuclear factor 4, alpha): (TS23, RNA in situ)
- Pcsk9 (proprotein convertase subtilisin/kexin type 9): (TS23, RNA in situ)
- Lama1 (laminin, alpha 1): (TS23, RNA in situ)
- Osr2 (odd-skipped related 2): (TS23, RNA in situ)
- Hdc (histidine decarboxylase): (TS23, RNA in situ)
- Slc6a20b (solute carrier family 6 (neurotransmitter transporter), member 20B): (TS23, RNA in situ)
- Tesc (tescalcin): (TS23, RNA in situ)
- Lhx1 (LIM homeobox protein 1): (TS23, RNA in situ)
- Kcnj1 (potassium inwardly-rectifying channel, subfamily J, member 1): (TS23, RNA in situ) PMID:21386911
- Cpb2 (carboxypeptidase B2): (TS23, RNA in situ)
- Gm3134 (predicted gene 3134): (TS23, RNA in situ)
- Irx1 (Iroquois homeobox 1): (TS23, RNA in situ)
- Ly6a (lymphocyte antigen 6 family member A): (TS23, RNA in situ)
- Fmo2 (flavin containing monooxygenase 2): (TS23, RNA in situ)
- Jag1 (jagged 1): (TS23, RNA in situ)
- Tes (testin LIM domain protein): (TS23, RNA in situ)
- Spp1 (secreted phosphoprotein 1): (TS23, RNA in situ); (TS23, RNA in situ) PMID:18618131
- Mep1a (meprin 1 alpha): (TS24, RNA in situ) PMID:11267665
- Aqp11 (aquaporin 11): (TS23, RNA in situ)
- Ptn (pleiotrophin): (TS23, RNA in situ)
- Prdx1 (peroxiredoxin 1): (TS26, RNA in situ)
- Id3 (inhibitor of DNA binding 3): (TS23, RNA in situ)
- Gpr176 (G protein-coupled receptor 176): (TS23, RNA in situ)
- Serpina10 (serine (or cysteine) peptidase inhibitor, clade A (alpha-1 antiproteinase, antitrypsin), member 10): (TS23, RNA in situ)
- Tmem72 (transmembrane protein 72): (TS23, RNA in situ) PMID:21386911; (TS23, RNA in situ)
- Hnf1b (HNF1 homeobox B): (TS23, RNA in situ)
- Elavl1 (ELAV like RNA binding protein 1): (TS23, RNA in situ)
- Id2 (inhibitor of DNA binding 2): (TS23, RNA in situ)
- Spp2 (secreted phosphoprotein 2): (TS23, RNA in situ)
- Pou3f3 (POU domain, class 3, transcription factor 3): (TS23, RNA in situ)
- Enpp2 (ectonucleotide pyrophosphatase/phosphodiesterase 2): (TS26, RNA in situ)
- 4833412E19Rik (RIKEN cDNA 4833412E19 gene): (TS23, RNA in situ)
- Rnf186 (ring finger protein 186): (TS23, RNA in situ)
- Foxi1 (forkhead box I1): (TS23, RNA in situ)
- Susd2 (sushi domain containing 2): (TS23, RNA in situ)
- Gpc3 (glypican 3): (TS23, RNA in situ)
- Emx2 (empty spiracles homeobox 2): (TS23, RNA in situ)
- Clic6 (chloride intracellular channel 6): (TS23, RNA in situ)
- Gcnt1 (glucosaminyl (N-acetyl) transferase 1, core 2): (TS23, RNA in situ)
- Gpd1 (glycerol-3-phosphate dehydrogenase 1 (soluble)): (TS23, RNA in situ)
- Ugt2b37 (UDP glucuronosyltransferase 2 family, polypeptide B37): (TS23, RNA in situ)
- Sall1 (spalt like transcription factor 1): (TS23, RNA in situ)
- S100g (S100 calcium binding protein G): (TS23, RNA in situ); (TS27, RNA in situ)
- Papss2 (3'-phosphoadenosine 5'-phosphosulfate synthase 2): (TS23, RNA in situ)
- Hoxa10 (homeobox A10): (TS23, RNA in situ)
- Fbp1 (fructose bisphosphatase 1): (TS23, RNA in situ)
- Tnnc1 (troponin C, cardiac/slow skeletal): (TS26, RNA in situ)
- Arf6 (ARF GTPase 6): (TS23, RNA in situ) PMID:21069828
- Sema5a (sema domain, seven thrombospondin repeats (type 1 and type 1-like), transmembrane domain (TM) and short cytoplasmic domain, (semaphorin) 5A): (TS23, RNA in situ)
- Nr1h4 (nuclear receptor subfamily 1, group H, member 4): (TS23, RNA in situ)
- Myo15b (myosin XVB): (TS23, RNA in situ)
- Bdh2 (3-hydroxybutyrate dehydrogenase, type 2): (TS23, RNA in situ)
- Cdh1 (cadherin 1): (TS23, immunohistochemistry) PMID:23201013
- Entpd5 (ectonucleoside triphosphate diphosphohydrolase 5): (TS23, RNA in situ)
- Slc23a1 (solute carrier family 23 (nucleobase transporters), member 1): (TS23, RNA in situ)
- Ttc36 (tetratricopeptide repeat domain 36): (TS23, RNA in situ)
- Slc3a1 (solute carrier family 3, member 1): (TS23, RNA in situ)
- Cldn6 (claudin 6): (TS23, RNA in situ)
- Dpep1 (dipeptidase 1): (TS23, RNA in situ)
- Nat8f1 (N-acetyltransferase 8 (GCN5-related) family member 1): (TS23, RNA in situ)
- Calb1 (calbindin 1): (TS23, immunohistochemistry) PMID:18618131
- Unc5cl (unc-5 family C-terminal like): (TS23, RNA in situ)
- Wfdc2 (WAP four-disulfide core domain 2): (TS23, RNA in situ)
- Bmp7 (bone morphogenetic protein 7): (TS22, knock-in reporter) PMID:16154126
- Umod (uromodulin): (TS23, RNA in situ)
- Adamts5 (ADAM metallopeptidase with thrombospondin type 1 motif 5): (TS23, RNA in situ)
- Pacsin2 (protein kinase C and casein kinase substrate in neurons 2): (TS23, immunohistochemistry) PMID:23235565
- Sord (sorbitol dehydrogenase): (TS23, RNA in situ)
- Mxi1 (MAX interactor 1, dimerization protein): (TS23, RNA in situ)
- Acaa1b (acetyl-Coenzyme A acyltransferase 1B): (TS23, RNA in situ)
- Ccdc86 (coiled-coil domain containing 86): (TS23, RNA in situ)
- Ano1 (anoctamin 1, calcium activated chloride channel): (TS23, RNA in situ)
- Vdr (vitamin D (1,25-dihydroxyvitamin D3) receptor): (TS23, RNA in situ)
- Scnn1b (sodium channel, nonvoltage-gated 1 beta): (TS23, RNA in situ)
- Bcl2 (B cell leukemia/lymphoma 2): (TS24, immunohistochemistry) PMID:22389723
- Slc27a2 (solute carrier family 27 (fatty acid transporter), member 2): (TS23, RNA in situ)
- Cgref1 (cell growth regulator with EF hand domain 1): (TS23, RNA in situ)
- Aadac (arylacetamide deacetylase): (TS23, RNA in situ)
- Pter (phosphotriesterase related): (TS23, RNA in situ)
- C2 (complement C2): (TS23, RNA in situ)
- Slc6a13 (solute carrier family 6 (neurotransmitter transporter, GABA), member 13): (TS23, RNA in situ)
- Agtr1a (angiotensin II receptor, type 1a): (TS24, RNA in situ) PMID:7731139; (TS26, RNA in situ) PMID:7731139
- Cideb (cell death-inducing DNA fragmentation factor, alpha subunit-like effector B): (TS23, RNA in situ)
- Slc12a1 (solute carrier family 12, member 1): (TS23, RNA in situ)
- Susd3 (sushi domain containing 3): (TS23, RNA in situ)
- Slc22a6 (solute carrier family 22 (organic anion transporter), member 6): (TS23, RNA in situ)
- Tmt1b (thiol methyltransferase 1B): (TS23, RNA in situ)
- Slc18a1 (solute carrier family 18 (vesicular monoamine), member 1): (TS23, RNA in situ)
- Aldh1l1 (aldehyde dehydrogenase 1 family, member L1): (TS23, RNA in situ); (TS23, RNA in situ) PMID:21386911
- Tcn2 (transcobalamin 2): (TS23, RNA in situ)
- Cd2ap (CD2-associated protein): (TS23, immunohistochemistry) PMID:18177421
- Adamts16 (ADAM metallopeptidase with thrombospondin type 1 motif 16): (TS26, RNA in situ)
- Slc52a3 (solute carrier protein family 52, member 3): (TS23, RNA in situ)
